Organism: Homo sapiens
Source: miEAA, NPInter mature

microRNAs (4):
- hsa-miR-532-3p
- hsa-miR-6893-3p
- hsa-miR-370-3p
- hsa-miR-490-3p

microRNA set: RN7SL284P
